Compounds and their targets, Probes & Drugs
Organism: Homo sapiens
Each line gives the genes, then the name.

HPGD (biochemical pActivity 4.45) -> WAY-304687
HPGD (biochemical pActivity 4.45); CYP3A4 (biochemical pActivity 4.4) -> PD119036
HPGD (biochemical pActivity 4.45); IMPA1 (biochemical pActivity 4.65) -> WAY-616047
HPGD (biochemical pActivity 4.5) -> WAY-302186
HPGD (biochemical pActivity 4.5) -> PD220581
HPGD (biochemical pActivity 4.5); ALDH1A1 (biochemical pActivity 4.6) -> PD227562
HPGD (biochemical pActivity 4.5); ALDH1A1 (biochemical pActivity 4.65); KDM4E (biochemical pActivity 4.5) -> PD230782
HPGD (biochemical pActivity 4.5); AMPC (biochemical pActivity 5.45) -> WAY-380154
HPGD (biochemical pActivity 4.5); AMPC (biochemical pActivity 6.5) -> DICLOXACILLIN
HPGD (biochemical pActivity 4.5); FFP (biochemical pActivity 4.8); ALDH1A1 (biochemical pActivity 4.65) -> PD227844
HPGD (biochemical pActivity 4.5); KDM4E (biochemical pActivity 4.45); ALDH1A1 (biochemical pActivity 4.4) -> PD226811
HPGD (biochemical pActivity 4.5); KDM4E (biochemical pActivity 4.55); HSD17B10 (biochemical pActivity 4.7) -> METHOXYCARBONYLSALICYLIC ACID
HPGD (biochemical pActivity 4.5); LMNA (biochemical pActivity 7.4) -> WAY-333325
HPGD (biochemical pActivity 4.5); RORC (biochemical pActivity 4.5); LMNA (biochemical pActivity 5.3) -> WAY-623962
HPGD (biochemical pActivity 4.55) -> WAY-614657
HPGD (biochemical pActivity 4.55) -> WAY-380401
HPGD (biochemical pActivity 4.55) -> PD227342
HPGD (biochemical pActivity 4.55); FTL (biochemical pActivity 4.8) -> WAY-627457
HPGD (biochemical pActivity 4.55); GAA (biochemical pActivity 4.95) -> WAY-119075
HPGD (biochemical pActivity 4.55); HSD17B10 (biochemical pActivity 4.5); KDM4E (biochemical pActivity 4.5) -> WAY-312305
HPGD (biochemical pActivity 4.55); LMNA (biochemical pActivity 8.35) -> WAY-625988
HPGD (biochemical pActivity 4.55); MAPK1 (biochemical pActivity 5.5) -> PD232188
HPGD (biochemical pActivity 4.55); TGR (biochemical pActivity 4.1); POLB (biochemical pActivity 4.45) -> WAY-333018
HPGD (biochemical pActivity 4.6) -> ACETAMINOSALOL
HPGD (biochemical pActivity 4.6) -> WAY-340694
HPGD (biochemical pActivity 4.6) -> PD231230
HPGD (biochemical pActivity 4.6); ALDH1A1 (biochemical pActivity 4.4); KDM4E (biochemical pActivity 4.55) -> WAY-124236
HPGD (biochemical pActivity 4.6); ALDH1A1 (biochemical pActivity 4.5) -> PD230089
HPGD (biochemical pActivity 4.6); LMNA (biochemical pActivity 4.85) -> CL-407107
HPGD (biochemical pActivity 4.6); LMNA (biochemical pActivity 4.9); ALDH1A1 (biochemical pActivity 4.6) -> WAY-640327
HPGD (biochemical pActivity 4.6); LMNA (biochemical pActivity 5.7); MAPT (biochemical pActivity 5.1) -> ML367
HPGD (biochemical pActivity 4.6); SKA (biochemical pActivity 5.43); ENV (biochemical pActivity 4.64) -> PD233958
HPGD (biochemical pActivity 4.65) -> PD228306
HPGD (biochemical pActivity 4.65); ALDH1A1 (biochemical pActivity 4.4); HSD17B10 (biochemical pActivity 4.4) -> WAY-301544
HPGD (biochemical pActivity 4.65); AMPC (biochemical pActivity 6.5) -> PD229171
HPGD (biochemical pActivity 4.65); TRPM8 (cellular pActivity 4.6) -> WAY-345401
HPGD (biochemical pActivity 4.7) -> WAY-645091
HPGD (biochemical pActivity 4.7) -> WAY-300337
HPGD (biochemical pActivity 4.7) -> PD226708
HPGD (biochemical pActivity 4.7) -> N-[(oxolan-2-yl)methyl]benzamide
